MWP complex
Aspergillus nidulans FGSC A4, Gene Ontology annotations

A protein ternary complex that anchors microtubule minus ends to mitotic spindle pole bodies. The founding complex contains a microtubule anchoring protein (Msd1 in fission yeast), A WD-repeat Wdr8 family protein and and a minus end-directed kinesin.

Identifier: GO:1990811
Synonyms: Msd1-Wdr8-Pkl1 complex
Parent terms: is a protein-containing complex
Aspect: cellular component
Evidence codes: IBA biological aspect of ancestor

Genes annotated directly (1):
- ANIA_10137 (WD40 repeat domain-containing protein): part of, IBA
